# negative regulation of insulin secretion

Organism: Danio rerio
Source: Gene Ontology annotations
Aspect: biological process
Evidence codes: IBA biological aspect of ancestor

Any process that stops, prevents, or reduces the frequency, rate or extent of the regulated release of insulin.

Genes annotated directly (1):
- chga (chromogranin A): involved in, IBA

Identifier: GO:0046676
Synonyms: down regulation of insulin secretion; down-regulation of insulin secretion; downregulation of insulin secretion
Parent terms: is a negative regulation of protein secretion; is a regulation of insulin secretion; is a negative regulation of peptide hormone secretion
Regulates: negatively regulates insulin secretion
